microRNA set: cystathionine gamma-lyase activity (GO:0004123)
Species: Homo sapiens
Database: miEAA, GO Annotations indirect mature

microRNAs (17):
hsa-miR-192-5p, hsa-miR-215-5p, hsa-miR-26b-5p, hsa-miR-3190-5p, hsa-miR-335-5p, hsa-miR-3675-3p, hsa-miR-3926, hsa-miR-4433a-3p, hsa-miR-4470, hsa-miR-4684-5p, hsa-miR-4768-3p, hsa-miR-4786-5p, hsa-miR-548as-3p, hsa-miR-548s, hsa-miR-6771-3p, hsa-miR-6849-3p, hsa-miR-942-3p
